# myc-cap cell

Organism: Homo sapiens
Source: Harmonizome dataset TISSUES Text-mining Tissue Protein Expression Evidence Scores
Set type: tissue
Association: protein-tissue associations from automated text-mining of biomedical literature
Measurement: association by text-mining

Androgen-dependent prostate cancer cell line. (BRENDA Tissue and Enzyme Source Ontology, BTO_0005126)

Genes (7):
- MYC (MYC proto-oncogene, bHLH transcription factor)
- ATG5 (autophagy related 5)
- AR (androgen receptor)
- PTEN (phosphatase and tensin homolog)
- ANXA5 (annexin A5)
- HRAS (HRas proto-oncogene, GTPase)
- ERBB2 (erb-b2 receptor tyrosine kinase 2)
